Transcription factor: ZNF48 (zinc finger protein 48)
Species: Homo sapiens
Database: ChEA3, ARCHS4 co-expression library
Content: the 300 genes whose expression follows the factor's most closely across public RNA-seq samples

Co-expressed genes (300):
RPS15AP38 SMARCA4 SOX12 RCOR2 MEX3A RPL13 MAP6 CTXN1 CNIH2 CBX1 SSBP3 NAT14 GPC2 PHF21B CBX2 FAM171A2 SALL2 PCGF2 DPYSL4 EFS MIDN LHX2 UNCX GDF11 CECR2
ANO8 MARCKSL1 ZNF618 RPL26 RPS10 RPL36A DPYSL3 IGF2BP1 KIF5C RAB11FIP3 ZNF219 RPS15A NKAIN1 RPL37A LINGO1 ELAVL3 DDAH2 HNRNPAB LSM14B FBXL19 TRIM28 CHD4 KHDRBS1 ZIC5 PABPN1
NLGN2 IGF2BP2 SMARCC1 NHLH1 LHX5 SEPHS1 PATZ1 APC2 CDC25A RPL17 RPL17P25 PTOV1 DTX3 SMO CENPV MLLT1 SBK1 RACK1 LLGL1 FSCN1 PPDPF RND2 TCF3 TRAF4 RPS9
CACNG7 AUTS2 RPL36AP39 SOX2 ILF3 NT5DC2 RPS29 RPL7A DYNLL2 ZNF629 RPL13A CSNK1E ZNF579 RPS24 TEAD2 ARVCF RPS8 ERH RCC2 PDAP1 LENG9 NIPSNAP1 STMN3 KPNB1 TCAF1
CELF5 CELSR3 IGLON5 SMARCD1 RPL27AP8 PLPPR3 RPS2 UCHL1 CARHSP1 VRTN RPS19 SSRP1 IGDCC3 LIN28A RPL17P37 B4GALNT4 KIF26A RPS23 HES4 NR2F6 CRB2 NACC1 B4GALT2 GDAP1L1 ADGRL1
MTA1 MAGEF1 MAP1B ZFHX2 ANKRD13B GOLGA2P7 LOC102724560 TUBB2B DHFR RPSA ELFN1 JPT2 MEGF8 PAGR1 SIX5 RPS11 CDH24 PLCG1 DAZAP1 ISLR2 INA POU3F3 COL26A1 TM7SF2 BRSK2
ZIC1 TMEM200B LMNB2 PTMS DBN1 CIB2 LMNB1 H3-3A NEDD8 SEMA6A HNRNPA0 PRRC2B RPL6 HDGF LRRN1 SNRPF RPL35A MDK DPYSL5 LEMD1 PKMYT1 EHMT2 RPS15AP11 CNTFR MARK4
FBRSL1 TSPAN11 RPS20 COX17P1 B3GALT6 GNAS BASP1 RPL38 RPL36AP43 YWHAE HNRNPL NUCKS1 H2AZ2 RBM15B NME4 WNT7B DALRD3 TRIM71 SEZ6L2 EEF2 GTF2IP1 RPS17 UBE2M MYH10 ARID3B
PPP1R26 INSM1 ADAMTS7 RAB15 PHF23 ZNF787 IL17RD GPC4 DLG3 PSIP1 ZBTB46 U2AF2 PRR12 PELP1 DRAXIN UBE2S TUBB RPL12P37 HS6ST1 UBE2R2 COX7C RPL38P3 RPS18 ZNF358 PRMT1
AP3D1 RAC3 NXN TXNL4A MAZ TSPAN18 RPL32 NSD2 NPIPA3 CHAF1A STMN2 PRR36 GNB1 GAREM2 ERCC2 SREBF2 CDT1 CTBP2 RNF187 VANGL2 BCL2L12 RECQL4 GPR153 RPL36 NINL
DBNDD1 ZMYND19 RPL10A FZD7 RING1 CEP131 FUS AFDN GRIN2D ACTG1 SEPTIN3 ECI1 SAMD1 ZNF423 BAG6 EXTL3 YIPF2 EFNA3 ZSCAN18 METRN KIFC1 RPS15 CUTA PRPF19 GSK3A
GDI1 SOX21 TCF7L1 MEX3D ZNF428 ZSCAN10 SCRT1 CACNA1H SOX3 CAMSAP1 UBE2E1 TBCA C2CD4C HNRNPD NELFB NPM3 HNRNPA1P40 TNPO2 ENKD1 FBN3 KLHL35 AGPAT4 VPS37D PFAS FGFR1
